Organism: Homo sapiens
Source: DSigDB
Evidence: PubChem bioassay activity

Targets (2):
- EHMT2 (euchromatic histone lysine methyltransferase 2): Potency 3.3587 uM
- ESR1 (estrogen receptor 1): Potency 18.8336 uM

Compound: theophylline
